GO term: RNA polymerase III general transcription initiation factor activity
Species: Candida dubliniensis CD36
Database: Gene Ontology annotations
Description: A general transcription initiation factor activity that contributes to transcription start site selection and transcription initiation of genes transcribed by RNA polymerase III. Factors required for RNA polymerase III transcription initiation include TFIIIA, TFIIIB and TFIIIC. RNA polymerase III transcribes genes encoding short RNAs, including tRNAs, 5S rRNA, U6 snRNA, the short ncRNA component of RNases P, the mitochondrial RNA processing (MRP) RNA, the signal recognition particle SRP RNA, and in higher eukaryotes a number of micro and other small RNAs, though there is some variability across species as to whether a given small noncoding RNA is transcribed by RNA polymerase II or RNA polymerase III.
Identifier: GO:0000995
Synonyms: RNA polymerase III general initiation factor activity
Parent terms: is a general transcription initiation factor activity
Aspect: molecular function
Evidence codes: IEA electronic annotation

Genes annotated directly: enables, IEA (7):
CD36_26430, CD36_44210, CD36_41800, PZF1, BRF1, TFC4, CD36_10240
